nuclear pore (GO:0005643)
Homo sapiens, miEAA, GO Annotations indirect mature

microRNAs (1246):
hsa-miR-6769b-5p, hsa-miR-4295, hsa-miR-3189-5p, hsa-miR-150-5p, hsa-miR-548aq-5p, hsa-miR-3117-5p, hsa-miR-939-5p, hsa-miR-32-5p, hsa-miR-676-5p, hsa-miR-431-3p, hsa-miR-3133, hsa-miR-651-3p, hsa-miR-222-3p, hsa-miR-499a-3p, hsa-miR-137-3p, hsa-miR-8067, hsa-miR-548d-5p, hsa-miR-4516, hsa-miR-548ad-5p, hsa-miR-5691, hsa-miR-133a-3p, hsa-miR-7150, hsa-miR-944, hsa-miR-7112-3p, hsa-miR-2110,
hsa-miR-6083, hsa-miR-767-3p, hsa-miR-6511b-5p, hsa-miR-548m, hsa-miR-665, hsa-miR-126-5p, hsa-miR-4270, hsa-miR-5582-3p, hsa-miR-302a-5p, hsa-miR-6748-5p, hsa-miR-548c-5p, hsa-miR-23c, hsa-miR-7160-5p, hsa-miR-1279, hsa-miR-3617-3p, hsa-miR-372-5p, hsa-miR-520c-3p, hsa-miR-106b-3p, hsa-miR-374a-3p, hsa-miR-615-5p, hsa-miR-302d-5p, hsa-miR-4455, hsa-miR-3663-3p, hsa-miR-301a-3p, hsa-miR-5587-5p,
hsa-miR-34a-3p, hsa-miR-548aa, hsa-miR-4251, hsa-miR-4451, hsa-miR-6514-5p, hsa-miR-548u, hsa-miR-548au-5p, hsa-miR-1297, hsa-miR-215-3p, hsa-miR-519c-3p, hsa-miR-2467-3p, hsa-miR-18a-5p, hsa-miR-330-5p, hsa-miR-4659a-3p, hsa-miR-520f-3p, hsa-miR-892c-5p, hsa-miR-6074, hsa-miR-671-5p, hsa-miR-4797-5p, hsa-miR-30a-3p, hsa-miR-3924, hsa-miR-5693, hsa-miR-6729-5p, hsa-miR-7851-3p, hsa-miR-510-5p,
hsa-miR-92a-3p, hsa-miR-548ap-3p, hsa-miR-449c-3p, hsa-miR-4763-3p, hsa-miR-520g-3p, hsa-miR-943, hsa-miR-3130-3p, hsa-miR-3651, hsa-miR-6739-3p, hsa-miR-4695-5p, hsa-miR-4663, hsa-miR-890, hsa-miR-16-5p, hsa-miR-5681a, hsa-miR-4793-3p, hsa-miR-421, hsa-miR-3611, hsa-miR-4263, hsa-miR-939-3p, hsa-miR-513a-5p, hsa-miR-6797-5p, hsa-miR-4689, hsa-miR-4481, hsa-miR-497-5p, hsa-miR-484,
hsa-miR-4257, hsa-miR-6756-5p, hsa-miR-3170, hsa-miR-221-5p, hsa-miR-30c-5p, hsa-miR-548aj-3p, hsa-miR-449b-3p, hsa-miR-3163, hsa-miR-548av-5p, hsa-miR-5003-5p, hsa-miR-6756-3p, hsa-miR-324-3p, hsa-miR-6862-3p, hsa-miR-374a-5p, hsa-miR-663b, hsa-miR-1827, hsa-miR-4753-5p, hsa-miR-95-5p, hsa-miR-4316, hsa-miR-449b-5p, hsa-miR-499b-3p, hsa-miR-4668-3p, hsa-miR-132-3p, hsa-miR-3925-5p, hsa-miR-4524a-5p,
hsa-miR-6884-5p, hsa-miR-4745-5p, hsa-miR-548j-3p, hsa-miR-4679, hsa-miR-6890-3p, hsa-miR-4649-5p, hsa-miR-7111-3p, hsa-miR-130a-3p, hsa-miR-383-3p, hsa-miR-4780, hsa-miR-4524b-3p, hsa-miR-221-3p, hsa-miR-873-5p, hsa-miR-6512-3p, hsa-miR-6789-5p, hsa-miR-133b, hsa-miR-6827-5p, hsa-miR-3622a-3p, hsa-miR-548n, hsa-miR-6867-5p, hsa-miR-4312, hsa-miR-548ah-5p, hsa-miR-3150b-3p, hsa-miR-4650-3p, hsa-miR-4476,
hsa-miR-6856-5p, hsa-miR-5007-3p, hsa-miR-296-3p, hsa-miR-4724-3p, hsa-miR-6509-3p, hsa-miR-4632-5p, hsa-miR-6771-3p, hsa-miR-504-3p, hsa-miR-4645-5p, hsa-miR-365b-3p, hsa-miR-1255a, hsa-miR-4685-5p, hsa-miR-212-3p, hsa-miR-642a-3p, hsa-miR-8080, hsa-miR-4725-3p, hsa-miR-3973, hsa-miR-363-3p, hsa-miR-1256, hsa-miR-3142, hsa-miR-3714, hsa-miR-4728-5p, hsa-miR-4436a, hsa-miR-4307, hsa-miR-33b-5p,
hsa-miR-3922-5p, hsa-miR-8064, hsa-miR-1245b-5p, hsa-miR-765, hsa-miR-4477a, hsa-miR-7-5p, hsa-miR-4701-5p, hsa-miR-4319, hsa-let-7a-5p, hsa-miR-548aj-5p, hsa-miR-122b-5p, hsa-miR-548ay-5p, hsa-miR-6844, hsa-miR-4752, hsa-miR-6781-3p, hsa-miR-6832-5p, hsa-miR-517a-3p, hsa-miR-4279, hsa-miR-548t-3p, hsa-miR-3173-3p, hsa-miR-1229-3p, hsa-miR-4766-5p, hsa-miR-1180-3p, hsa-miR-3074-5p, hsa-miR-548aq-3p,
hsa-miR-654-3p, hsa-miR-7114-5p, hsa-miR-210-3p, hsa-miR-7151-3p, hsa-miR-548l, hsa-miR-6780b-3p, hsa-miR-561-5p, hsa-miR-6782-5p, hsa-miR-6779-5p, hsa-miR-23a-5p, hsa-miR-7854-3p, hsa-miR-4309, hsa-miR-1470, hsa-miR-888-5p, hsa-miR-627-3p, hsa-miR-4757-5p, hsa-miR-188-3p, hsa-miR-4739, hsa-miR-99a-5p, hsa-miR-3675-3p, hsa-miR-548p, hsa-miR-328-3p, hsa-miR-6076, hsa-miR-4435, hsa-miR-596,
hsa-miR-33a-5p, hsa-miR-4669, hsa-miR-513c-3p, hsa-miR-4696, hsa-miR-483-3p, hsa-miR-548ar-5p, hsa-miR-4698, hsa-miR-4747-5p, hsa-miR-6727-3p, hsa-miR-5591-3p, hsa-miR-6721-5p, hsa-miR-7161-5p, hsa-miR-4524b-5p, hsa-miR-4684-5p, hsa-miR-6868-3p, hsa-miR-2392, hsa-miR-224-5p, hsa-miR-6840-3p, hsa-miR-3197, hsa-miR-2114-5p, hsa-miR-887-5p, hsa-miR-5703, hsa-miR-4715-3p, hsa-miR-21-3p, hsa-miR-125a-3p,
hsa-miR-744-3p, hsa-miR-4778-3p, hsa-miR-545-3p, hsa-miR-1224-5p, hsa-miR-4284, hsa-miR-451b, hsa-miR-877-5p, hsa-miR-3164, hsa-miR-6891-5p, hsa-miR-298, hsa-miR-6836-3p, hsa-miR-188-5p, hsa-miR-6765-3p, hsa-miR-4457, hsa-miR-5692b, hsa-miR-6837-5p, hsa-miR-627-5p, hsa-miR-6124, hsa-miR-6894-3p, hsa-miR-5696, hsa-miR-6751-3p, hsa-miR-516b-5p, hsa-miR-4485-5p, hsa-miR-4795-5p, hsa-miR-4723-5p,
hsa-miR-605-3p, hsa-miR-576-3p, hsa-miR-548ad-3p, hsa-miR-4797-3p, hsa-miR-302a-3p, hsa-miR-6895-3p, hsa-miR-3202, hsa-miR-6829-5p, hsa-miR-6818-3p, hsa-miR-8054, hsa-miR-924, hsa-miR-15b-5p, hsa-miR-6127, hsa-miR-3125, hsa-miR-6778-3p, hsa-miR-3187-5p, hsa-miR-6747-5p, hsa-miR-302b-5p, hsa-miR-5698, hsa-miR-539-5p, hsa-miR-6821-3p, hsa-miR-8079, hsa-miR-6779-3p, hsa-miR-618, hsa-miR-302d-3p,
hsa-miR-1250-5p, hsa-miR-6758-5p, hsa-miR-367-3p, hsa-miR-3941, hsa-miR-216b-5p, hsa-miR-4518, hsa-miR-30d-5p, hsa-miR-520h, hsa-miR-30d-3p, hsa-miR-4769-3p, hsa-miR-4773, hsa-miR-3140-5p, hsa-miR-7111-5p, hsa-miR-548ae-3p, hsa-miR-17-5p, hsa-miR-4524a-3p, hsa-miR-7704, hsa-miR-6791-3p, hsa-miR-6770-5p, hsa-miR-6762-5p, hsa-miR-329-3p, hsa-miR-3152-5p, hsa-miR-604, hsa-miR-31-5p, hsa-miR-8065,
hsa-miR-6732-3p, hsa-miR-5702, hsa-miR-6783-5p, hsa-miR-5680, hsa-miR-766-3p, hsa-miR-6737-5p, hsa-miR-212-5p, hsa-miR-106a-3p, hsa-miR-3182, hsa-miR-141-5p, hsa-miR-7152-5p, hsa-miR-3929, hsa-miR-4762-5p, hsa-miR-4458, hsa-miR-3167, hsa-miR-3672, hsa-miR-3161, hsa-miR-1255b-5p, hsa-miR-5586-3p, hsa-miR-635, hsa-miR-6760-3p, hsa-miR-195-5p, hsa-miR-6838-5p, hsa-miR-374b-5p, hsa-miR-548f-5p,
hsa-miR-6786-5p, hsa-miR-619-5p, hsa-miR-6739-5p, hsa-miR-3919, hsa-miR-577, hsa-miR-4659b-3p, hsa-miR-449a, hsa-miR-3940-5p, hsa-miR-6887-5p, hsa-miR-1289, hsa-miR-493-5p, hsa-miR-4267, hsa-miR-3130-5p, hsa-miR-6808-5p, hsa-miR-24-3p, hsa-miR-4303, hsa-miR-664b-3p, hsa-miR-1587, hsa-miR-6849-3p, hsa-miR-548g-5p, hsa-miR-92b-3p, hsa-miR-3681-3p, hsa-miR-4294, hsa-miR-6129, hsa-miR-3928-3p,
hsa-miR-630, hsa-miR-7108-3p, hsa-miR-3978, hsa-miR-199a-5p, hsa-miR-1228-3p, hsa-miR-182-5p, hsa-miR-6735-5p, hsa-miR-6800-5p, hsa-miR-138-1-3p, hsa-miR-7156-5p, hsa-miR-4534, hsa-let-7d-5p, hsa-miR-4714-3p, hsa-miR-770-5p, hsa-miR-670-5p, hsa-miR-4656, hsa-miR-4487, hsa-miR-2909, hsa-miR-302c-5p, hsa-miR-5000-3p, hsa-miR-519d-5p, hsa-miR-1225-3p, hsa-miR-548i, hsa-miR-4500, hsa-miR-548c-3p,
hsa-miR-149-3p, hsa-miR-4484, hsa-miR-1226-3p, hsa-miR-6888-5p, hsa-miR-2113, hsa-miR-548am-5p, hsa-miR-4693-3p, hsa-miR-4514, hsa-miR-5001-3p, hsa-miR-1293, hsa-miR-6812-5p, hsa-miR-6766-5p, hsa-miR-4537, hsa-miR-668-3p, hsa-miR-876-5p, hsa-miR-4789-3p, hsa-miR-190a-3p, hsa-miR-5194, hsa-miR-6514-3p, hsa-miR-4732-3p, hsa-miR-646, hsa-miR-30c-1-3p, hsa-miR-548az-5p, hsa-miR-3124-3p, hsa-miR-1273h-5p,
hsa-miR-1914-3p, hsa-miR-4536-3p, hsa-miR-6887-3p, hsa-miR-4264, hsa-miR-363-5p, hsa-miR-519e-5p, hsa-miR-4492, hsa-miR-487b-5p, hsa-miR-4439, hsa-miR-4525, hsa-miR-670-3p, hsa-miR-6090, hsa-miR-6744-3p, hsa-miR-4784, hsa-miR-3122, hsa-miR-30a-5p, hsa-miR-3150a-3p, hsa-miR-6871-5p, hsa-miR-3689c, hsa-miR-1324, hsa-miR-4423-5p, hsa-miR-323a-3p, hsa-miR-769-3p, hsa-miR-759, hsa-miR-5006-5p,
hsa-miR-4496, hsa-miR-8087, hsa-miR-5000-5p, hsa-miR-6513-3p, hsa-miR-2276-5p, hsa-miR-6888-3p, hsa-miR-1203, hsa-miR-6757-3p, hsa-miR-6807-5p, hsa-miR-6881-3p, hsa-miR-6747-3p, hsa-miR-3915, hsa-miR-3912-5p, hsa-miR-32-3p, hsa-miR-3606-5p, hsa-miR-4734, hsa-miR-362-3p, hsa-miR-2117, hsa-miR-23b-3p, hsa-miR-223-5p, hsa-miR-198, hsa-miR-6845-5p, hsa-miR-3925-3p, hsa-miR-142-3p, hsa-miR-1200,
hsa-miR-4677-3p, hsa-miR-130a-5p, hsa-miR-642a-5p, hsa-miR-3650, hsa-miR-3190-3p, hsa-miR-193b-3p, hsa-miR-4789-5p, hsa-miR-6738-5p, hsa-miR-184, hsa-miR-3934-3p, hsa-miR-5187-5p, hsa-miR-3136-5p, hsa-miR-7855-5p, hsa-miR-34c-5p, hsa-miR-561-3p, hsa-miR-4768-3p, hsa-miR-409-5p, hsa-miR-4691-3p, hsa-miR-6824-5p, hsa-miR-185-3p, hsa-miR-1267, hsa-miR-22-3p, hsa-miR-7850-5p, hsa-miR-4675, hsa-miR-485-5p,
hsa-miR-6857-5p, hsa-miR-6809-3p, hsa-let-7c-3p, hsa-miR-517c-3p, hsa-miR-106a-5p, hsa-miR-1233-5p, hsa-let-7g-5p, hsa-miR-3614-5p, hsa-miR-1323, hsa-miR-2278, hsa-miR-7159-5p, hsa-miR-4491, hsa-miR-3935, hsa-miR-920, hsa-miR-584-3p, hsa-miR-6799-5p, hsa-miR-3678-3p, hsa-miR-22-5p, hsa-miR-6720-5p, hsa-miR-4712-5p, hsa-miR-345-3p, hsa-miR-20a-3p, hsa-miR-503-5p, hsa-miR-6749-3p, hsa-miR-6733-5p,
hsa-miR-6892-5p, hsa-miR-7162-3p, hsa-miR-4758-3p, hsa-miR-6757-5p, hsa-miR-302f, hsa-miR-3671, hsa-miR-153-5p, hsa-miR-542-3p, hsa-miR-4311, hsa-miR-1245a, hsa-miR-6754-5p, hsa-miR-30b-3p, hsa-miR-873-3p, hsa-miR-331-3p, hsa-miR-567, hsa-miR-34b-3p, hsa-miR-6828-5p, hsa-miR-107, hsa-miR-3200-5p, hsa-miR-1199-5p, hsa-miR-1296-3p, hsa-let-7e-5p, hsa-miR-5195-3p, hsa-miR-6750-3p, hsa-miR-802,
hsa-miR-1247-3p, hsa-miR-3926, hsa-miR-4646-5p, hsa-miR-5591-5p, hsa-miR-141-3p, hsa-miR-4662b, hsa-miR-6796-3p, hsa-miR-4447, hsa-miR-6515-3p, hsa-miR-3165, hsa-miR-491-5p, hsa-miR-6839-3p, hsa-miR-548o-3p, hsa-miR-301b-3p, hsa-miR-4755-3p, hsa-miR-4310, hsa-miR-3158-3p, hsa-miR-129-2-3p, hsa-miR-206, hsa-miR-4536-5p, hsa-miR-487a-3p, hsa-miR-4749-5p, hsa-miR-6769a-5p, hsa-miR-612, hsa-miR-6883-5p,
hsa-miR-10a-5p, hsa-miR-519b-3p, hsa-miR-644a, hsa-miR-5572, hsa-miR-4638-5p, hsa-miR-548ba, hsa-miR-6740-3p, hsa-miR-5699-5p, hsa-miR-183-3p, hsa-miR-3162-3p, hsa-miR-23a-3p, hsa-miR-211-5p, hsa-miR-548am-3p, hsa-miR-18b-3p, hsa-miR-219b-3p, hsa-miR-4328, hsa-miR-330-3p, hsa-miR-6778-5p, hsa-miR-512-3p, hsa-miR-4687-5p, hsa-miR-4639-3p, hsa-miR-193a-5p, hsa-miR-4760-3p, hsa-miR-552-5p, hsa-miR-361-3p,
hsa-miR-1-3p, hsa-miR-376a-2-5p, hsa-miR-642b-3p, hsa-miR-1228-5p, hsa-miR-181a-5p, hsa-miR-4483, hsa-miR-4756-5p, hsa-miR-199b-5p, hsa-miR-6875-3p, hsa-miR-6125, hsa-miR-155-3p, hsa-miR-7703, hsa-miR-4707-3p, hsa-miR-93-3p, hsa-miR-6784-3p, hsa-miR-194-3p, hsa-miR-3128, hsa-miR-8076, hsa-miR-4477b, hsa-miR-4668-5p, hsa-miR-652-3p, hsa-miR-5088-3p, hsa-miR-574-5p, hsa-miR-3120-3p, hsa-miR-6789-3p,
hsa-miR-6879-5p, hsa-miR-6077, hsa-miR-548t-5p, hsa-miR-6726-3p, hsa-miR-1266-5p, hsa-miR-4726-3p, hsa-miR-4426, hsa-miR-660-5p, hsa-miR-6499-3p, hsa-miR-551b-5p, hsa-miR-589-5p, hsa-miR-548ah-3p, hsa-miR-5695, hsa-miR-1271-5p, hsa-miR-3065-3p, hsa-miR-8085, hsa-miR-7113-5p, hsa-miR-7845-5p, hsa-miR-935, hsa-miR-3916, hsa-miR-6818-5p, hsa-miR-6511a-5p, hsa-miR-6868-5p, hsa-miR-6845-3p, hsa-miR-4329,
hsa-miR-6513-5p, hsa-miR-6790-3p, hsa-miR-16-2-3p, hsa-miR-6811-5p, hsa-miR-3153, hsa-miR-6886-5p, hsa-miR-525-3p, hsa-miR-6832-3p, hsa-miR-373-5p, hsa-miR-655-5p, hsa-miR-548k, hsa-miR-6081, hsa-miR-488-3p, hsa-miR-514b-5p, hsa-miR-1182, hsa-miR-1285-3p, hsa-miR-3179, hsa-miR-3688-3p, hsa-miR-3657, hsa-miR-6864-3p, hsa-miR-6782-3p, hsa-miR-4468, hsa-miR-122-5p, hsa-miR-5690, hsa-miR-624-3p,
hsa-miR-6511b-3p, hsa-miR-340-3p, hsa-miR-555, hsa-miR-6797-3p, hsa-miR-4756-3p, hsa-miR-371a-5p, hsa-miR-7515, hsa-miR-1343-3p, hsa-miR-744-5p, hsa-miR-6847-3p, hsa-miR-518a-5p, hsa-miR-548x-5p, hsa-miR-205-3p, hsa-miR-769-5p, hsa-miR-4722-3p, hsa-miR-664a-3p, hsa-miR-6830-5p, hsa-miR-6820-3p, hsa-miR-8086, hsa-miR-103a-3p, hsa-miR-514a-5p, hsa-miR-548as-5p, hsa-miR-4252, hsa-miR-2355-5p, hsa-miR-423-5p,
hsa-miR-3139, hsa-miR-5589-5p, hsa-miR-6847-5p, hsa-miR-6511a-3p, hsa-miR-4433b-3p, hsa-miR-1250-3p, hsa-miR-940, hsa-miR-33a-3p, hsa-miR-6132, hsa-miR-19b-3p, hsa-miR-5006-3p, hsa-miR-654-5p, hsa-miR-4706, hsa-miR-548ae-5p, hsa-miR-5001-5p, hsa-miR-297, hsa-miR-6860, hsa-miR-432-5p, hsa-miR-196b-5p, hsa-miR-4438, hsa-miR-3187-3p, hsa-miR-130b-5p, hsa-miR-373-3p, hsa-miR-628-5p, hsa-miR-6716-5p,
hsa-miR-6780a-3p, hsa-miR-377-5p, hsa-miR-640, hsa-miR-513c-5p, hsa-miR-548bb-5p, hsa-miR-5692c, hsa-miR-4504, hsa-miR-548ap-5p, hsa-miR-3159, hsa-miR-30c-2-3p, hsa-miR-6745, hsa-miR-4642, hsa-miR-1207-5p, hsa-miR-1260a, hsa-miR-6502-3p, hsa-miR-1205, hsa-miR-548x-3p, hsa-miR-520f-5p, hsa-miR-27a-3p, hsa-miR-6774-5p, hsa-miR-4697-3p, hsa-miR-580-3p, hsa-miR-197-3p, hsa-miR-452-3p, hsa-miR-30e-5p,
hsa-miR-142-5p, hsa-miR-326, hsa-miR-6500-3p, hsa-miR-202-3p, hsa-miR-6859-5p, hsa-miR-5189-5p, hsa-miR-146a-5p, hsa-miR-764, hsa-miR-4667-3p, hsa-miR-487a-5p, hsa-miR-6508-5p, hsa-miR-8077, hsa-miR-148a-5p, hsa-miR-6829-3p, hsa-miR-4670-3p, hsa-miR-320a-3p, hsa-miR-4533, hsa-miR-339-5p, hsa-miR-6506-5p, hsa-miR-495-3p, hsa-miR-4482-5p, hsa-miR-708-5p, hsa-miR-3606-3p, hsa-miR-200a-3p, hsa-miR-4786-3p,
hsa-miR-129-1-3p, hsa-miR-3120-5p, hsa-miR-3934-5p, hsa-let-7f-5p, hsa-miR-2054, hsa-miR-506-5p, hsa-miR-6785-5p, hsa-miR-365a-3p, hsa-miR-4436b-3p, hsa-miR-4741, hsa-miR-204-3p, hsa-miR-100-5p, hsa-miR-1252-3p, hsa-miR-6817-5p, hsa-miR-6811-3p, hsa-miR-519a-3p, hsa-miR-134-3p, hsa-miR-4433a-3p, hsa-miR-548s, hsa-miR-8073, hsa-miR-6795-3p, hsa-miR-205-5p, hsa-miR-378g, hsa-miR-1301-3p, hsa-miR-3074-3p,
hsa-miR-423-3p, hsa-miR-369-3p, hsa-miR-6889-3p, hsa-miR-4474-5p, hsa-miR-4763-5p, hsa-miR-1321, hsa-miR-6892-3p, hsa-miR-5009-3p, hsa-miR-6819-5p, hsa-miR-548v, hsa-miR-582-5p, hsa-miR-650, hsa-miR-5584-5p, hsa-miR-17-3p, hsa-miR-218-5p, hsa-miR-30e-3p, hsa-miR-7843-5p, hsa-miR-6804-3p, hsa-miR-6733-3p, hsa-miR-5590-3p, hsa-miR-6507-3p, hsa-miR-152-3p, hsa-miR-15a-5p, hsa-miR-4731-5p, hsa-miR-181c-5p,
hsa-let-7b-5p, hsa-miR-4519, hsa-miR-6827-3p, hsa-miR-544b, hsa-miR-6715b-3p, hsa-miR-526b-3p, hsa-miR-3689d, hsa-miR-185-5p, hsa-miR-624-5p, hsa-miR-6507-5p, hsa-miR-6501-3p, hsa-miR-6730-5p, hsa-miR-3148, hsa-miR-454-3p, hsa-miR-548j-5p, hsa-miR-527, hsa-miR-579-3p, hsa-miR-4452, hsa-miR-4421, hsa-miR-4529-5p, hsa-miR-1914-5p, hsa-miR-6748-3p, hsa-miR-508-5p, hsa-miR-148b-3p, hsa-miR-193b-5p,
hsa-miR-4469, hsa-miR-548y, hsa-miR-4273, hsa-miR-3190-5p, hsa-miR-4735-3p, hsa-miR-877-3p, hsa-miR-7108-5p, hsa-miR-638, hsa-miR-6501-5p, hsa-miR-144-3p, hsa-miR-511-3p, hsa-miR-1277-5p, hsa-miR-526b-5p, hsa-miR-6736-3p, hsa-miR-4700-3p, hsa-miR-6858-5p, hsa-miR-455-3p, hsa-let-7c-5p, hsa-miR-4692, hsa-miR-5584-3p, hsa-miR-520d-5p, hsa-miR-370-5p, hsa-miR-548h-5p, hsa-miR-6851-5p, hsa-miR-5094,
hsa-miR-576-5p, hsa-miR-1275, hsa-miR-4722-5p, hsa-miR-200c-3p, hsa-miR-6086, hsa-miR-4733-3p, hsa-miR-3663-5p, hsa-miR-100-3p, hsa-miR-4261, hsa-miR-6763-5p, hsa-miR-6795-5p, hsa-miR-4730, hsa-miR-6822-5p, hsa-miR-3160-3p, hsa-miR-517b-3p, hsa-miR-6767-3p, hsa-miR-4450, hsa-miR-9500, hsa-miR-3620-5p, hsa-miR-6848-3p, hsa-miR-6855-5p, hsa-miR-223-3p, hsa-miR-5010-5p, hsa-miR-1238-3p, hsa-miR-4441,
hsa-miR-3154, hsa-miR-7106-5p, hsa-miR-370-3p, hsa-miR-524-5p, hsa-miR-6131, hsa-miR-4278, hsa-miR-3664-3p, hsa-miR-28-5p, hsa-miR-1233-3p, hsa-miR-6089, hsa-miR-3612, hsa-miR-4277, hsa-miR-4275, hsa-miR-3942-3p, hsa-miR-548a-5p, hsa-miR-6836-5p, hsa-miR-6134, hsa-miR-5692a, hsa-miR-29a-3p, hsa-miR-625-5p, hsa-miR-3177-5p, hsa-miR-4716-3p, hsa-miR-411-5p, hsa-miR-4424, hsa-miR-6133,
hsa-miR-129-5p, hsa-miR-6750-5p, hsa-miR-6783-3p, hsa-miR-3616-3p, hsa-miR-661, hsa-miR-4507, hsa-miR-130b-3p, hsa-miR-1304-3p, hsa-miR-4647, hsa-miR-367-5p, hsa-miR-1224-3p, hsa-miR-4266, hsa-miR-194-5p, hsa-miR-4428, hsa-miR-4271, hsa-miR-4779, hsa-miR-1258, hsa-miR-196a-3p, hsa-miR-649, hsa-miR-1249-5p, hsa-miR-6780b-5p, hsa-miR-548w, hsa-miR-1244, hsa-miR-6843-3p, hsa-miR-181b-5p,
hsa-miR-6833-5p, hsa-miR-513a-3p, hsa-miR-379-5p, hsa-miR-5683, hsa-miR-6780a-5p, hsa-miR-6849-5p, hsa-miR-4671-3p, hsa-miR-374b-3p, hsa-miR-500b-3p, hsa-miR-323a-5p, hsa-miR-4314, hsa-miR-891b, hsa-miR-149-5p, hsa-miR-4510, hsa-miR-106b-5p, hsa-miR-125b-5p, hsa-miR-331-5p, hsa-miR-9-5p, hsa-miR-1286, hsa-miR-361-5p, hsa-miR-4665-5p, hsa-miR-6804-5p, hsa-miR-6504-3p, hsa-miR-1183, hsa-miR-340-5p,
hsa-miR-25-3p, hsa-miR-4501, hsa-miR-3609, hsa-miR-490-3p, hsa-miR-186-3p, hsa-miR-6773-3p, hsa-miR-375-3p, hsa-miR-5009-5p, hsa-miR-548o-5p, hsa-miR-1307-3p, hsa-miR-4465, hsa-miR-1227-3p, hsa-miR-219a-1-3p, hsa-miR-145-5p, hsa-miR-4693-5p, hsa-miR-3613-3p, hsa-miR-613, hsa-miR-3065-5p, hsa-miR-4755-5p, hsa-miR-4323, hsa-miR-4662a-5p, hsa-miR-4728-3p, hsa-miR-18a-3p, hsa-miR-3682-3p, hsa-miR-27b-5p,
hsa-miR-548au-3p, hsa-miR-4274, hsa-miR-1255b-2-3p, hsa-miR-208a-5p, hsa-miR-8055, hsa-miR-4262, hsa-miR-520e-3p, hsa-miR-4671-5p, hsa-miR-6893-3p, hsa-miR-3121-3p, hsa-miR-6130, hsa-miR-1292-3p, hsa-miR-5197-5p, hsa-miR-216a-3p, hsa-miR-1468-3p, hsa-miR-204-5p, hsa-miR-651-5p, hsa-miR-1296-5p, hsa-miR-216a-5p, hsa-miR-4478, hsa-miR-3529-5p, hsa-miR-552-3p, hsa-miR-5007-5p, hsa-miR-4480, hsa-miR-34a-5p,
hsa-miR-5699-3p, hsa-miR-211-3p, hsa-miR-4673, hsa-miR-4772-3p, hsa-miR-26b-5p, hsa-miR-4473, hsa-miR-6878-5p, hsa-miR-324-5p, hsa-miR-3175, hsa-miR-6516-5p, hsa-miR-4650-5p, hsa-miR-181d-5p, hsa-miR-338-3p, hsa-miR-6873-5p, hsa-miR-500a-5p, hsa-miR-3680-5p, hsa-miR-1298-3p, hsa-miR-335-5p, hsa-miR-4795-3p, hsa-miR-1294, hsa-miR-6753-5p, hsa-miR-1285-5p, hsa-miR-591, hsa-miR-4711-5p, hsa-miR-512-5p,
hsa-miR-8485, hsa-miR-1913, hsa-miR-7847-3p, hsa-miR-196a-5p, hsa-miR-18b-5p, hsa-miR-3646, hsa-miR-9-3p, hsa-miR-128-3p, hsa-miR-500a-3p, hsa-miR-6731-5p, hsa-miR-4738-3p, hsa-miR-4768-5p, hsa-miR-5010-3p, hsa-miR-548b-5p, hsa-miR-26a-5p, hsa-miR-191-5p, hsa-miR-302b-3p, hsa-miR-559, hsa-miR-6826-3p, hsa-miR-619-3p, hsa-miR-147a, hsa-miR-4775, hsa-miR-7157-5p, hsa-miR-101-3p, hsa-miR-4717-3p,
hsa-miR-10b-5p, hsa-miR-3684, hsa-miR-4300, hsa-miR-125a-5p, hsa-miR-31-3p, hsa-miR-6876-5p, hsa-miR-7155-5p, hsa-miR-450a-1-3p, hsa-miR-1910-3p, hsa-miR-4758-5p, hsa-miR-541-3p, hsa-miR-342-3p, hsa-miR-335-3p, hsa-miR-593-3p, hsa-miR-5700, hsa-miR-4472, hsa-miR-590-3p, hsa-miR-3662, hsa-miR-143-5p, hsa-miR-6805-3p, hsa-miR-8068, hsa-miR-140-3p, hsa-miR-548ag, hsa-miR-937-5p, hsa-miR-19a-3p,
hsa-miR-302c-3p, hsa-miR-1290, hsa-miR-3127-3p, hsa-miR-3689b-3p, hsa-miR-20a-5p, hsa-miR-6853-3p, hsa-miR-603, hsa-miR-874-5p, hsa-miR-6817-3p, hsa-miR-520a-3p, hsa-miR-6812-3p, hsa-miR-410-3p, hsa-miR-124-3p, hsa-miR-6765-5p, hsa-miR-155-5p, hsa-miR-3158-5p, hsa-miR-3198, hsa-miR-154-3p, hsa-miR-515-5p, hsa-miR-8062, hsa-miR-16-1-3p, hsa-miR-6722-3p, hsa-miR-599, hsa-miR-548ab, hsa-miR-4736,
hsa-miR-548ai, hsa-miR-3126-3p, hsa-miR-96-5p, hsa-miR-208b-5p, hsa-miR-6794-5p, hsa-miR-214-3p, hsa-miR-1245b-3p, hsa-miR-6880-5p, hsa-miR-8071, hsa-miR-6893-5p, hsa-miR-146b-5p, hsa-miR-122b-3p, hsa-miR-6882-3p, hsa-miR-588, hsa-miR-27b-3p, hsa-miR-5196-5p, hsa-miR-1909-3p, hsa-miR-3156-3p, hsa-miR-6788-5p, hsa-miR-23b-5p, hsa-miR-372-3p, hsa-miR-7977, hsa-miR-524-3p, hsa-miR-4434, hsa-miR-34c-3p,
hsa-miR-3157-5p, hsa-miR-6079, hsa-miR-424-3p, hsa-miR-1197, hsa-miR-615-3p, hsa-miR-1260b, hsa-miR-505-3p, hsa-miR-4282, hsa-miR-581, hsa-miR-3149, hsa-let-7i-5p, hsa-miR-6794-3p, hsa-miR-4486, hsa-miR-5186, hsa-miR-5093, hsa-miR-3666, hsa-miR-3144-5p, hsa-miR-4652-3p, hsa-miR-766-5p, hsa-miR-93-5p, hsa-miR-3913-5p, hsa-miR-4475, hsa-miR-92a-2-5p, hsa-miR-6873-3p, hsa-miR-7856-5p,
hsa-miR-1184, hsa-miR-148a-3p, hsa-miR-181a-2-3p, hsa-miR-6870-5p, hsa-miR-455-5p, hsa-miR-519d-3p, hsa-miR-5011-5p, hsa-miR-6825-5p, hsa-miR-6726-5p, hsa-miR-8081, hsa-miR-4753-3p, hsa-miR-20b-5p, hsa-miR-616-5p, hsa-miR-6835-3p, hsa-miR-4649-3p, hsa-miR-424-5p, hsa-miR-6872-3p, hsa-miR-1343-5p, hsa-miR-6741-3p, hsa-miR-4678, hsa-miR-195-3p, hsa-miR-186-5p, hsa-miR-7110-3p, hsa-miR-548ak, hsa-miR-4422,
hsa-miR-532-3p, hsa-miR-192-5p, hsa-miR-409-3p, hsa-miR-6878-3p, hsa-miR-371b-5p, hsa-miR-8066, hsa-miR-29b-2-5p, hsa-miR-1238-5p, hsa-miR-4699-3p, hsa-miR-8082, hsa-miR-4677-5p, hsa-miR-1303, hsa-miR-4657, hsa-miR-4276, hsa-miR-3622b-5p, hsa-miR-29a-5p, hsa-miR-6833-3p, hsa-miR-623, hsa-miR-3681-5p, hsa-miR-6850-3p, hsa-miR-762, hsa-miR-5585-3p, hsa-miR-6080, hsa-miR-3689a-3p, hsa-miR-4498,
hsa-miR-548aw, hsa-miR-4324, hsa-miR-1236-3p, hsa-miR-3192-5p, hsa-miR-98-5p, hsa-miR-1976, hsa-miR-6730-3p, hsa-miR-2681-5p, hsa-miR-548e-5p, hsa-miR-4786-5p, hsa-miR-2682-3p, hsa-miR-203a-3p, hsa-miR-3622b-3p, hsa-miR-302e, hsa-miR-505-5p, hsa-miR-570-5p, hsa-miR-5089-3p, hsa-miR-520b-3p, hsa-miR-520d-3p, hsa-miR-5688, hsa-miR-378a-5p
